# Ionotropic glutamate receptor, metazoa

Organism: Homo sapiens
Source: Harmonizome dataset InterPro Predicted Protein Domain Annotations
Set type: protein domain
Association: protein-protein domain associations by sequence similarity to domain signatures
Measurement: association by computational motif search

Genes (18):
- GRIA1 (glutamate ionotropic receptor AMPA type subunit 1)
- GRIA2 (glutamate ionotropic receptor AMPA type subunit 2)
- GRIA3 (glutamate ionotropic receptor AMPA type subunit 3)
- GRIA4 (glutamate ionotropic receptor AMPA type subunit 4)
- GRID1 (glutamate ionotropic receptor delta type subunit 1)
- GRID2 (glutamate ionotropic receptor delta type subunit 2)
- GRIK1 (glutamate ionotropic receptor kainate type subunit 1)
- GRIK2 (glutamate ionotropic receptor kainate type subunit 2)
- GRIK3 (glutamate ionotropic receptor kainate type subunit 3)
- GRIK4 (glutamate ionotropic receptor kainate type subunit 4)
- GRIK5 (glutamate ionotropic receptor kainate type subunit 5)
- GRIN1 (glutamate ionotropic receptor NMDA type subunit 1)
- GRIN2A (glutamate ionotropic receptor NMDA type subunit 2A)
- GRIN2B (glutamate ionotropic receptor NMDA type subunit 2B)
- GRIN2C (glutamate ionotropic receptor NMDA type subunit 2C)
- GRIN2D (glutamate ionotropic receptor NMDA type subunit 2D)
- GRIN3A (glutamate ionotropic receptor NMDA type subunit 3A)
- GRIN3B (glutamate ionotropic receptor NMDA type subunit 3B)

Link: https://www.ebi.ac.uk/interpro/entry/IPR001508
